GO0030155 regulation of cell adhesion
Mus musculus, miEAA, miRWalk GO mature

microRNAs (14):
- mmu-miR-145a-5p
- mmu-miR-181a-5p
- mmu-miR-1a-3p
- mmu-miR-297a-5p
- mmu-miR-324-3p
- mmu-miR-301b-3p
- mmu-miR-9-5p
- mmu-miR-133a-3p
- mmu-miR-124-3p
- mmu-miR-17-5p
- mmu-miR-466h-5p
- mmu-miR-425-5p
- mmu-miR-362-5p
- mmu-miR-34b-5p
